Transcription factor: ZFP92 (ZFP92 zinc finger protein)
Species: Homo sapiens
Database: ChEA3 tissue library, colon
Content: genes co-expressed with the factor in samples of this tissue

Co-expressed genes (300):
ANTXRLP1, RP11-231C14.6, SERTM2, RP11-74M13.5, RPSAP41, PPP1R2P1, RP11-885B4.2, RP3-465N24.5, AC004381.8, CTXN2, RP11-481L19.3, RP11-403I13.4, GPR79P, OR8T1P, IFITM4P, RP11-15B24.3, TRGV1, RP11-157L3.6, RP11-382B18.5, GIMD1, DEFB109D, DEFB109B, DEFB131A, ENPP7P3, C5orf67,
CTD-2207L17.1, CTC-295J13.3, RP11-403I13.9, SPDYE18, MOXD2P, KRT73, RP11-481L19.2, RP11-84A14.6, HMGN2P47, RP11-303G3.6, ENPP7P7, RP11-369J21.13, RFPL1, RP3-511B24.5, AC131097.4, RP1-172N19.1, SIGLEC22P, RP11-262H14.11, CTD-2313N18.7, GLUD1P6, NUP210P3, RP11-403P17.5, AC016582.2, HMGN2P35, OR2A1,
OR5BK1P, SPINK7, FAM238A, DASS-23B5.1, PFN1P3, FAM25G, HMGN2P38, RP11-266K4.1, RP13-210D15.4, AC130709.1, XX-FW81066F1.2, AP005242.1, PDZK1P1, AC144568.4, CLDN34, AC007228.8, NBPF5P, OR52H2P, FAM25BP, PGBD4P3, RP13-210D15.9, AC090958.5, AC025263.3, CEACAM20, RP11-204M4.2,
PFN1P4, GOLGA8M, PARP4P3, RP11-1221G12.2, RP11-119D9.4, RP11-23J9.7, STRIP1, VPS11, RP11-433C9.3, HSFY2, OR5AH1P, DEFB109A, GRIFIN, PFN1P6, KIF28P, SULT1A3, RPL13P6, ENPP7P4, RP11-141C7.5, AC007283.4, ENPP7P2, HCG22, RP11-690I21.3, MRPL35P3, AC213203.1,
ZNF839P1, PRSS51, MGAM2, RP11-508N22.9, RP11-343C2.9, RP4-614O4.11, CPLX3, AC005779.2, RP11-106M3.2, ENPP7P1, RP11-12A20.11, AP002884.2, PZP2P, ERLEC1P1, FAM25A, CYP4A26P, AC009120.3, RP11-192I24.1, PTP4A1P6, BMS1P7, ULK4P2, TTC36, KCNK4, RP11-404P21.9, HMGB1P35,
ZNF705A, RP11-553K23.2, ACOT6, AC114737.3, RP11-343C2.7, RP11-100G15.12, AC073135.8, CICP6, TDH, BP-2171C21.2, AC010642.2, RP11-214K3.25, RP11-402G3.5, MED28P7, ST3GAL1P1, RP11-23J9.6, ABCB1, RP5-937E21.8, UOX, ZNF883, RP11-727A23.8, RPS21P4, OR52V1P, RP4-777O23.3, CLEC20A,
CSPG4P13, CCDC179, RP11-50E11.2, MRPS6P2, RP11-586K12.13, CR848007.2, CTD-2547E10.6, RP11-69H7.2, TRIM17, RP11-474N8.9, RAB40AL, HMGN2P27, RP13-33H18.1, AC018804.6, BMS1P3, PPP1R2P2, PFN1P10, RP11-64D22.5, CTC-250P20.2, ETDB, AC055876.1, UBE2Q2P11, GABARAPL3, CD99P1, HCG27,
RP11-98L12.2, CEP164P1, RBMY2EP, BMS1P2, SLC6A21P, RP11-248C1.3, RP11-440I14.4, KRT89P, CDRT15, PFN1P8, PGA5, RP11-113C12.4, NKX2-2, RP11-495P10.10, RP11-206L10.8, TRIM26BP, RP11-100G15.10, CH17-478G19.2, NIPA2P1, YTHDF3, RP11-1223D19.1, AC010547.9, SMURF2P1, ZCCHC18, RP11-402G3.3,
ADAM20P1, TMED11P, UBE2L2, GS1-124K5.8, RAB28P5, GLUD1P2, RP11-741G21.1, BMS1P4, ANKRD18CP, PTCHD3P1, RP11-505K9.4, KRTAP5-2, AC023908.1, AC007875.2, TPBGL, RP11-330M2.4, OR6E1P, PLGLA, RP11-340E6.1, RP11-392E22.5, MT1CP, SNX18P26, GJA9, CSPG4P5, HNRNPA1P62,
NUPR2, CCDC192, OR14A2, CALR4P, RP11-848G14.2, ACR, CTC-459F4.6, OR7E13P, RP11-58C22.1, RP11-295P9.13, CCL27, GPR61, SCAMP1, RP11-6B6.3, RP11-123K3.4, ALX3, AC092835.2, RP11-894J14.5, RP5-875O13.6, CAPN3, RP11-55J15.2, RPL23AP34, TRAJ53, ATE1OSP, FAM187B2P,
RP11-551L14.8, FAM90A2P, AC073464.7, RP11-141C7.2, SEC16B, NUS1P2, LILRP2, RNF126P1, SPTLC1P1, RP11-458D21.5, LGALS9DP, NFATC3, TEX21P, AF011889.5, AL078584.1, SLC25A24P1, IMPA1P1, U82670.9, RP1-302G2.5, RPL7P42, FAM27D1, ZNF550, RP11-574K11.31, RP11-697N18.3, RP11-353N4.5,
ALG1L2, RP4-533D7.3, CYP4F29P, BTNL10P, RP11-12A20.13, ZNF512, AC007272.3, RP11-572F4.1, RPL23AP1, AC000095.12, DLGAP2, LMAN1L, LINC00674, NPPA, SMIM10L2B, CTD-2285G11.1, COX7BP2, LDC1P, VENTXP6, BP-2189O9.2, MIPEPP3, NKX6-2, CLVS2, RBMY2TP, UHRF2P1
